Organism: Bos taurus
Source: Gene Ontology annotations
Aspect: biological process
Evidence codes: ISS sequence or structural similarity

Genes annotated directly (1):
- GATA3 (GATA binding protein 3): involved in, ISS

GO term: positive regulation of transcription regulatory region DNA binding
Any process that activates or increases the frequency, rate or extent of transcription regulatory region DNA binding.
Identifier: GO:2000679
Parent terms: is a positive regulation of DNA binding; is a regulation of transcription regulatory region DNA binding
